Organism: Homo sapiens
Source: Harmonizome dataset GeneRIF Biological Term Annotations
Set type: biological term
Association: gene-biological term associations from literature-supported statements describing functions of genes
Measurement: association by literature curation

Genes (67):
- DEFA3 (defensin alpha 3)
- CD99 (CD99 molecule (Xg blood group))
- EZR (ezrin)
- TGFBR3 (transforming growth factor beta receptor 3)
- TIMP2 (TIMP metallopeptidase inhibitor 2)
- ACAN (aggrecan)
- RB1 (RB transcriptional corepressor 1)
- CDKN2B (cyclin dependent kinase inhibitor 2B)
- FSCN1 (fascin actin-bundling protein 1)
- CRTC1 (CREB regulated transcription coactivator 1)
- MMP2 (matrix metallopeptidase 2)
- TNXB (tenascin XB)
- MAML2 (mastermind like transcriptional coactivator 2)
- CDKN1A (cyclin dependent kinase inhibitor 1A)
- MGMT (O-6-methylguanine-DNA methyltransferase)
- FGF2 (fibroblast growth factor 2)
- HMGA2 (high mobility group AT-hook 2)
- LEP (leptin)
- EGFR (epidermal growth factor receptor)
- FUS (FUS DNA/RNA binding protein)
- KRT7 (keratin 7)
- CDH11 (cadherin 11)
- S100P (S100 calcium binding protein P)
- PDCD1 (programmed cell death 1)
- WNT1 (Wnt family member 1)
- TP53 (tumor protein p53)
- SRC (SRC proto-oncogene, non-receptor tyrosine kinase)
- SLC30A10 (solute carrier family 30 member 10)
- BRCA1 (BRCA1 DNA repair associated)
- TIMP1 (TIMP metallopeptidase inhibitor 1)
- DEFA4 (defensin alpha 4)
- WT1 (WT1 transcription factor)
- KRT13 (keratin 13)
- PDGFRA (platelet derived growth factor receptor alpha)
- TERT (telomerase reverse transcriptase)
- HIF1A (hypoxia inducible factor 1 subunit alpha)
- WIF1 (Wnt inhibitory factor 1)
- NOS2 (nitric oxide synthase 2)
- PLAG1 (PLAG1 zinc finger)
- CCNA2 (cyclin A2)
- PRDX1 (peroxiredoxin 1)
- CD44 (CD44 molecule (IN blood group))
- HLA-A (major histocompatibility complex, class I, A)
- MT1F (metallothionein 1F)
- OGA (O-GlcNAcase)
- MLANA (melan-A)
- KLK10 (kallikrein related peptidase 10)
- CD74 (CD74 molecule)
- AR (androgen receptor)
- MUC1 (mucin 1, cell surface associated)
- DEFA1 (defensin alpha 1)
- PDGFB (platelet derived growth factor subunit B)
- MDM2 (MDM2 proto-oncogene)
- TP73 (tumor protein p73)
- CRTC3 (CREB regulated transcription coactivator 3)
- CDKN2A (cyclin dependent kinase inhibitor 2A)
- PDGFA (platelet derived growth factor subunit A)
- CD34 (CD34 molecule)
- BRAF (B-Raf proto-oncogene, serine/threonine kinase)
- CCND1 (cyclin D1)
- MAD2L1 (mitotic arrest deficient 2 like 1)
- ERBB2 (erb-b2 receptor tyrosine kinase 2)
- TSC1 (TSC complex subunit 1)
- GDF5 (growth differentiation factor 5)
- DHX9 (DExH-box helicase 9)
- CD24 (CD24 molecule)
- MMP9 (matrix metallopeptidase 9)

Gene set: pleomorphic
